Disease: methemoglobinemia and ambiguous genitalia
Species: Mus musculus
Database: Alliance of Genome Resources disease annotations
Description: A disorder of sexual development characterized by severely reduced 17,20-lyase activity of CYP17A1, sex steroid deficiency with no deficiency in glucocorticoid and mineralocorticoid reserves, absent or disturbed pubertal development, and mild to severe methemoglobinemia that has material basis in homozygous or compound heterozygous mutation in the CYB5A gene on chromosome 18q22.3.
Identifier: DOID:0112316
Synonyms: CYB5A-related condition; METAG; methemoglobinemia due to deficiency of cytochrome B5; methemoglobinemia type IV; pure isolated 17,20-lyase deficiency
Parent terms: is a autosomal recessive disease; is a methemoglobinemia; is a disorder of sexual development
Evidence codes: IEA electronic annotation

Associated genes (1):
- Cyb5a (cytochrome b5 type A (microsomal)): implicated via orthology, IEA based on CYB5A (Hsa)
